Organism: Mus musculus
Source: MSigDB 2026.2.Mm, Mammalian Phenotype Ontology

Members (68):
Tyk2 Scarf2 Spin4 Slc7a2 F2r Klk5 Ascc3 Hhipl1 Fgf21 Cox6b1 Taf2 Cst6 Spata31f3 Ptpre Enpp1 Socs2 Gja1 Hyls1 Dnmt3a Adamts10 Lta Adamtsl3 Sall4 Ccn3 Gstt1
Npr3 Pank3 Fgfr3 P2ry14 Gp6 Nalf1 Ifitm1 Tmem237 Zbtb16 Islr Fbn1 Marco Wdsub1 Jarid2 Zhx3 Mettl6 Spn Bmp5 Trim30b Tnni1 Ergic2 Pdgfc Slc5a1 Sost Pde3b
Lingo2 Esr2 Drg2 Mettl23 Hoxd11 Micu1 Tfpi2 Tnf Mpzl2 Atp8b1 Atad2b St6gal2 Limk2 Cxxc5 Rccd1 Synm Rft1 Pth1r

Gene list: MP_INCREASED_LENGTH_OF_LONG_BONES
greater end-to-end length of the several elongated bones of the extremities
Exact source: MP:0004695
